# Granuloma

Organism: Homo sapiens
Source: Harmonizome dataset DisGeNET Gene-Phenotype Associations
Set type: phenotype
Association: gene-phenotype associations curated from genetic association studies
Measurement: genetic association by data aggregation from genome-wide association and other genetic association studies

Genes (24):
- CXCR6 (C-X-C motif chemokine receptor 6)
- IFNG (interferon gamma)
- FLT1 (fms related receptor tyrosine kinase 1)
- S100A9 (S100 calcium binding protein A9)
- CMA1 (chymase 1)
- F2RL1 (F2R like trypsin receptor 1)
- CXCR3 (C-X-C motif chemokine receptor 3)
- MIF (macrophage migration inhibitory factor)
- FCGR3B (Fc gamma receptor IIIb)
- CCR6 (C-C motif chemokine receptor 6)
- CXCL10 (C-X-C motif chemokine ligand 10)
- TLR1 (toll like receptor 1)
- IL4 (interleukin 4)
- VEGFA (vascular endothelial growth factor A)
- TNF (tumor necrosis factor)
- SPP1 (secreted phosphoprotein 1)
- MMP1 (matrix metallopeptidase 1)
- TLR5 (toll like receptor 5)
- MMP9 (matrix metallopeptidase 9)
- TNC (tenascin C)
- S100A8 (S100 calcium binding protein A8)
- PRTN3 (proteinase 3)
- TLR9 (toll like receptor 9)
- CDKN1A (cyclin dependent kinase inhibitor 1A)

Link: https://www.disgenet.org/browser/0/1/0/C0018188
